# YY1 (YY1 transcription factor)

Organism: Homo sapiens
Source: ChEA3 tissue library, skin
Content: genes co-expressed with the factor in samples of this tissue

Co-expressed genes (300):
SLC4A1, WBP1, FEM1A, SNHG32, RP11-38O23.4, RBMX, RP11-314A15.2, MTATP8P2, SPPL2B, NTSR2, FCGR2A, CCAR1, NCALD, NOP56, RP4-809F18.1, RAB12, LRAT, VDAC1P8, GNL3, CDHR2, DPEP1, CCNL1, NOP58, TMEM25, HEPACAM,
ISX, DDX39B, UBAP2, CH17-140K24.8, CFAP251, CDC5L, CCL25, PKDREJ, ENTPD8, MRPS21P1, VN1R13P, DPPA4, AQP10, TAF4, ABCG8, IQSEC3, CYP4F27P, ZNF711, AC079776.6, OR1R1, RHBDF1P1, RP11-126O22.4, RP11-126O22.6, RP11-126O22.10, RP11-126O22.9,
RP11-126O22.11, ELK2BP, POM121L3P, GON4L, C1QTNF8, SERBP1P4, KRT8P20, ARK2C, RP11-329N22.2, RP11-701H24.9, CDHR5, GAGE13, CTD-2278I10.6, KRT8P7, ALPI, RP11-388G3.1, GUCA2A, FGG, RNF186, ZMYM2, RP5-837I24.1, RP11-261C10.8, RP11-320N7.1, LCT, DPYS,
CYP2C19, UGT2A3, OR2R1P, FSD2, SETP5, COX7C, RGS16, GPM6A, REG1B, GABRD, SMIM24, APOA4, Z83313.1, ACY3, RP11-368M16.5, GAGE12H, CACYBPP3, RARRES2P6, MEP1A, CRISP1, PRAMEF31P, SI, RP11-164C12.1, C4orf51, SLC6A19,
HSD3BP4, RP11-407N17.3, MEP1B, ENPP7, RP11-486O13.3, IGKV1OR10-1, SNX18P9, GPR27, RP11-738O11.13, UGT2B17, CLRN3, RPSAP48, RP11-747H12.3, CTD-2319I12.10, MYO3A, RP11-494M8.1, KHDRBS1, APOB, RPL13P4, USH1C, CUBNP2, ADCY9, BCOR, RP11-468E2.2, RABGGTB,
ZC2HC1B, RP11-166N6.3, AC018892.9, TIGD4, RBP2, KCNJ2, CKS1BP6, REEP1, MGAT3, CPNE6, CSPG4P3Y, RP11-365H23.1, GPA33, ALB, AC010646.3, NEXMIF, CD300A, DACH1, RP11-290H9.2, CYP3A4, DNASE1, POLR2MP1, RPL23A, CSPG4P4Y, RP11-112J1.1,
CA15P2, AOC1, RPS4XP22, PAICSP4, KCNJ4, SYT9, ZNF75A, APOOL, UTS2, CTB-23I7.2, SMARCA5, TRIM36, XKR7, GUCA2B, KRT8P31, AUTS2, ZNF302, ADAM11, SPIN4, RP11-433A19.2, BTBD9, TPSG1, SEZ6L, FOXN4, OR8B12,
ORM1, KCND2, AC139712.2, ELAVL4, ZNF402P, OTUD7A, CRKL, MEX3C, EIF4BP3, PARD6B, TMEM107, RP11-535M15.2, RP11-1094M14.7, CNTN2, NHLH1, TAC3, TMEM74, RP5-875O13.7, IBA57, CCDC117, MYO1A, ELOA3BP, HOOK1, CSRNP3, OR13C6P,
HNRNPA0, RP11-566F5.1, NHLH2, RP4-785G19.2, SLC13A2, H3-3A, HESX1, HEPACAM2, RP4-669B10.6, KDM2B, HNRNPA1P43, NAP1L2, CADM1, ATP2B3, PPP4R3A, CCNP, SLAIN1, LONRF2, ATOH1, MAGED4, UBAP2L, BNIP5, FABP1, KCNH2, ARHGEF7,
DKKL1, FOXO6, SERBP1, AC139103.1, MTCO1P31, RP11-514O12.4, RP11-446H18.1, CCER2, PLAAT1, TXNDC16, CPE, CLCA1, CXXC4, NRXN1, RP6-159A1.2, PPBP, REPS1, RBFOX1, GFI1, PPM1B, USH2A, SCML2, CDX2, HINT3, MSI1,
RHOT1P2, ZNF658B, RAD23B, ESRRG, CTD-2012B7.1, GRIP1, ONECUT2, PUM1, YTHDF2, SOX8, ADO, TMBIM7P, C1QL2, VCX, ZNF263, HNRNPK, RANBP1, LPAR4, ETV3, FAM199X, UNCX, INSM1, GOLPH3, CTC-295J13.3, HMGN1,
NPY5R, GPR156, MAP7D2, CNR1, PUS7, AK4, CYCSP45, NUCKS1, TNFRSF11A, RNF138, RP5-862P8.2, PSMA8, BRAT1, AC108059.4, IL2, TMEM132E, SCRT2, CBX3P1, PHYHIPL, ART1, NUP62CL, MBTD1, NR0B2, RP11-284B18.3, MYO7B
